microRNA set: zygotic specification of dorsal/ventral axis (GO:0007352)
Species: Homo sapiens
Database: miEAA, GO Annotations indirect mature

microRNAs (117):
hsa-miR-205-5p, hsa-miR-3118, hsa-miR-155-5p, hsa-miR-505-3p, hsa-miR-17-5p, hsa-miR-4691-5p, hsa-miR-3124-3p, hsa-let-7g-5p, hsa-miR-4469, hsa-miR-146a-5p, hsa-miR-371a-5p, hsa-miR-204-5p, hsa-miR-520h, hsa-miR-578, hsa-miR-6072, hsa-miR-6832-3p, hsa-miR-361-5p, hsa-let-7f-1-3p, hsa-miR-18b-5p, hsa-miR-495-5p, hsa-miR-2276-5p, hsa-miR-15b-5p, hsa-miR-98-3p, hsa-miR-8066, hsa-let-7a-3p,
hsa-miR-206, hsa-miR-486-5p, hsa-miR-944, hsa-miR-6892-3p, hsa-miR-1185-2-3p, hsa-miR-5680, hsa-miR-503-3p, hsa-miR-1185-1-3p, hsa-miR-125a-5p, hsa-miR-1228-3p, hsa-miR-4287, hsa-miR-4685-3p, hsa-miR-4797-3p, hsa-miR-548g-3p, hsa-miR-381-3p, hsa-miR-26b-5p, hsa-miR-5702, hsa-miR-148a-3p, hsa-miR-4502, hsa-miR-526b-5p, hsa-miR-32-5p, hsa-let-7b-3p, hsa-miR-4302, hsa-miR-192-3p, hsa-miR-6501-5p,
hsa-miR-30b-3p, hsa-miR-92a-3p, hsa-miR-106a-3p, hsa-miR-1267, hsa-miR-374a-3p, hsa-miR-8485, hsa-miR-519d-3p, hsa-miR-93-5p, hsa-miR-211-5p, hsa-miR-6792-3p, hsa-miR-20b-5p, hsa-miR-548av-3p, hsa-miR-503-5p, hsa-miR-4695-3p, hsa-miR-1266-3p, hsa-miR-200b-3p, hsa-miR-4666a-3p, hsa-let-7c-5p, hsa-miR-6891-3p, hsa-miR-27b-3p, hsa-miR-6744-3p, hsa-miR-1305, hsa-miR-188-5p, hsa-miR-670-3p, hsa-miR-7152-5p,
hsa-miR-4264, hsa-miR-652-3p, hsa-miR-181a-5p, hsa-miR-3164, hsa-miR-6749-3p, hsa-miR-484, hsa-miR-128-3p, hsa-miR-212-3p, hsa-let-7f-2-3p, hsa-miR-200a-3p, hsa-miR-6820-3p, hsa-miR-4789-5p, hsa-miR-5089-3p, hsa-miR-642a-5p, hsa-miR-18a-5p, hsa-miR-300, hsa-miR-196a-3p, hsa-miR-372-5p, hsa-miR-1238-3p, hsa-miR-2115-3p, hsa-miR-624-3p, hsa-miR-20a-5p, hsa-miR-145-5p, hsa-miR-6733-3p, hsa-miR-425-5p,
hsa-miR-92b-3p, hsa-miR-362-3p, hsa-miR-203a-3p, hsa-miR-134-5p, hsa-miR-27a-3p, hsa-miR-4501, hsa-miR-106b-5p, hsa-miR-4757-5p, hsa-miR-570-3p, hsa-miR-4635, hsa-miR-132-3p, hsa-miR-1324, hsa-miR-324-5p, hsa-miR-937-5p, hsa-miR-3613-3p, hsa-miR-323a-3p, hsa-miR-329-3p
